# PMC4271336-13041 2014 88 MOESM6 ESM.xlsx-Genes In GENE CARD MR Or ID-Gene Cards MR And ID Genes NR3C2

Organism: Homo sapiens
Source: Enrichr library Rummagene transcription factors
Set type: gene sets mined from supplementary tables of open-access papers
Resource: https://rummagene.com/

Genes (584):
GPHN, DAXX, DEAF1, ABCC9, PTGES3, GTF2I, SLC25A5, DOP1B, FMR1, SLC46A1, SRY, TBX1, KCNE5, SCN2A, SUOX, RBMX, TWIST1, SIL1, ARHGAP1, ARIH1, RABL6, GABRD, TCF4, CHRFAM7A, CAMTA1,
DRD4, WDR62, MPPED2, ARHGAP18, POMGNT1, ZMYM3, SMC1A, ZMYM2, KNL1, TFAP2A, MKRN3, KCNF1, ALDH18A1, NF1, POMT1, NPAS4, PHOX2A, WT1, KAT6B, NXF2, ASXL1, METTL26, AGA, RBFOX1, SCAPER,
PLP1, PEPD, FBN1, DPYD, RNPC3, WSB1, PHF8, CTNND2, MAN2B1, EEF1B2, KANK1, NGF, AQP2, PTCHD1, TSHZ1, GNPTAB, CPS1, HUWE1, ERCC6, TRAPPC9, B4GALT7, AHI1, RAI1, KIRREL3, AGPS,
AGFG1, PRPF31, GLDC, LARGE1, GDNF, COQ5, ZCCHC12, KMT2A, FKRP, SLC6A4, DAG1, PAK3, IDS, CFI, TUSC3, IQSEC2, DCAF17, ZDHHC9, PRSS41, MPPED1, IDUA, SLC1A3, CYB5R3, PTS, FBXO25,
ASCL1, TBC1D24, RPS6KA3, ZMYM6, DIP2B, SLC6A1, MBD5, PDHX, ALX4, SYNCRIP, ATR, MT-CO2, COL4A2, GDI1, GPC3, TMEM237, HNRNPK, RELN, ZFYVE26, BPIFB6, CASK, PLEKHG3, RPGRIP1L, BDNF, TRAPPC8,
PRRT2, WASF1, MAGT1, TAT, PAH, MAP1B, SLC17A5, TBCE, ZBTB16, AP1S2, CUL4B, MKS1, ASMT, EZH2, NAGLU, YY1, RAB40A, NRF1, AP4M1, TRPC5, SMARCA1, KIF11, GRIK1, DHFR, USF2,
CEP135, HBA2, PCDH19, HCFC1, KIF7, BLMH, GRPR, SRPX2, ZC3H14, PAX6, MPP2, PIGV, DMD, OGDH, KCNG1, NLRP3, RAB3GAP1, AGO1, FOXG1, PC, DCP2, ESCO2, BBS2, BBS12, FTSJ1,
CACNG2, THRB, MTR, BBS4, SCO1, FTCD, DYRK1A, GRM5, NUFIP1, COX5A, CEP152, UMPS, SCN8A, NDE1, SOBP, QDPR, FAM120C, MCPH1, CYB5A, NSD2, ACADM, GRIA3, TMEM132E, HBA1, NRXN1,
MED13L, DOCK3, IGBP1C, STARD13, RAB3GAP2, RCAN1, SMARCA2, SETD5, SLC12A6, PRMT9, CCDC22, SMAD3, FXR2, TMLHE, PRKG1, FOXC1, LMNB2, H3C15, MLC1, GRIN1, SHROOM4, CDH15, TUBB3, DHCR7, ERCC5,
MT-CO3, RALGDS, FBN2, FGD1, PGA5, ACAT1, YWHAG, CHM, CDK5RAP2, CSF3, GAMT, AGTR2, SEPSECS, TBL1Y, BCOR, SMARCA4, FSIP1, CC2D2A, CGGBP1, ANTXR2, ZCCHC18, AP4S1, ARID1A, TTC8, MMADHC,
POMT2, NUFIP2, EIF2AK3, IGBP1, FLNA, HOXA1, SLC16A2, H3C14, OFD1, GRIK2, CCL26, SLC35C1, GIT1, SYNGAP1, NTF4, FASN, TTI2, GTF2IRD1, SOX3, BRWD3, TGIF1, FXR1, ATIC, CLN5, HTR3A,
SMARCE1, ZDHHC15, SHBG, ROGDI, NEU1, MAFB, HSPD1, KCTD7, ARHGEF7, ALDH4A1, ACSL4, CHRNA7, JPT1, SHANK2, MANBA, FOXP1, SMPD1, NEXMIF, PNKP, ARC, UBR7, ADK, MT-CYB, EHMT1, CTTNBP2,
VLDLR, ZNF526, CCNA2, ADRA2B, PES1, BBS9, BBS5, CNTN4, HDGFL1, KCNK9, BCKDK, WDPCP, CPAP, VIP, CTSA, SATB2, SLC2A1, ST3GAL3, INPP4A, RBX1, WASHC4, CYFIP1, CNTNAP2, OPHN1, NFIX,
BBS1, TMCO1, TUBA1A, ADSL, SMC3, TCN2, MTRR, KCNQ2, KDM5C, HCCS, EXT1, VHL, ZNF407, MBD4, ARID1B, MYT1L, ALB, ENTPD1, NUP62, AMMECR1L, AP1S1, MECP2, ASCC3, CNKSR2, HSD17B10,
ADGRG1, NR0B1, DLX5, ACOX1, COX15, HIVEP2, GLYCTK, POLR3B, KRAS, HDAC5, CEP63, MPP3, H3C13, NDP, ZMYM4, DYNC1H1, GHR, PQBP1, NSUN2, CIC, SULT2B1, DLG3, ARL14EP, PTER, OTC,
SMS, GALT, SLC9A6, MB, L2HGDH, TRMT1, RDX, SPAST, HDAC8, IL1RAP, ANKRD11, DRD2, SRD5A3, NAP1L3, SRGAP3, PGA3, ARL6, DCX, MAN1B1, SYP, CC2D1A, CRADD, NXF1, BBS7, RAB40B,
CLN8, ZEB2, TMEM67, MTOR, ATP6AP2, RABEP2, TSHR, NRCAM, INPP5E, PIGL, OCRL, KCNJ10, PSMC4, NDST1, AFF1, DCXR, PRKRA, HSD17B4, CA8, BTD, GNPTG, GUSB, TOR3A, AFF2, LAMP2,
STXBP1, ELOVL4, TMEM185A, ATRX, MEF2C, PGA4, RGS7, DSCAM, AMMECR1, COX10, AP4B1, CHRNA4, CCBE1, NLGN3, PPOX, NLGN4X, GNPAT, TBL1X, RBM28, SLC9A9, UBE2A, MED12, TRIM32, TTC21B, NHS,
DYM, SLC25A15, TECR, MED23, PRSS12, ATP7A, SPG11, HELLS, DOCK8, TBR1, ALG6, ZCCHC8, LIMK1, RHOD, MYO5A, MKKS, AFF3, KIFBP, SNRPN, SC5D, COX6B1, CEP290, NLGN4Y, IL1RAPL1, SRSF2,
NPHP1, KCNC3, MAGEL2, ALDH3A2, MT-CO1, SLC9A7, CHKB, DHFR2, KDM6A, PIGO, TRPS1, NIN, RPS19, CACNA1A, APPL1, VPS13B, EPB41L1, CDKL5, ASRGL1, CARS1, LAMA2, COL4A5, ARX, DLX2, BBS10,
PAFAH1B1, PPT1, RBBP8, PMM2, HPRT1, SCN1A, COA5, ARHGEF9, XPNPEP3, CHSY1, RAB40AL, TPI1, EXT2, GTF2H5, UROC1, GAA, IL1RAPL2, ZNF711, POMGNT2, CRPPA, SP1, CRBN, CHD2, GATM, UBR1,
ASPA, ELN, HIP1, PECR, PRKN, VPS37A, CREB1, NSD1, TIMM8A, L1CAM, KCNJ6, KIF1A, GALE, CASP2, PHF6, SHANK3, ERCC8, SIM2, PDSS1, NCS1, WDR81, SLC6A8, FKTN, SIRT1, UPF3B,
AP4E1, RAB18, GAD1, NIPBL, SNURF, TSPAN32, SLC4A4, MYCN, ARHGAP26, RAB39B, ELP2, NXF2B, TSPAN7, VDAC1, ASPM, PEX7, SMARCB1, TRAPPC2, MTHFR, SPTAN1, DDN, CSNK2A2, GCH1, ARHGEF6, NLGN1,
SETBP1, DLG4, PRPS1, PDLIM1, TPH1, CXXC1, TRPV6, GRIPAP1, HPD

Study: PMC4271336
